# UZANSERTIB

Organism: Homo sapiens
Source: DGIdb

Targets (4):
- JAK2 (Janus kinase 2): JAX-CKB
- PIM3 (Pim-3 proto-oncogene, serine/threonine kinase): inhibitor; GuideToPharmacology
- PIM1 (Pim-1 proto-oncogene, serine/threonine kinase): inhibitor; GuideToPharmacology, TTD
- PIM2 (Pim-2 proto-oncogene, serine/threonine kinase): inhibitor; GuideToPharmacology
